Organism: Homo sapiens
Source: Enrichr library Jensen DISEASES
Set type: genes associated with a disease
Resource: http://diseases.jensenlab.org/

Genes (30):
BGLAP MGP GALNT3 ALB SLC34A3 AHSG MEPE CYP27B1 STX16-NPEPL1 ALPL KL STX16 EMP1 XPO4 SLC34A2 SLC34A1 CTNNBL1 CHSY3 PHEX CASR VDR GNAS FGF23 SFRP4 SLC20A2
SLC20A1 KNTC1 RUNX2 PTH SPP1

Set: Hyperphosphatemia
